ABalpp
Caenorhabditis elegans, WormBase anatomy annotations

embryonic cell

Identifier: WBbt:0006486
Parent terms: is a embryonic cell

Genes expressed here (22):
- inx-3 (Innexin-3): WBPaper00005835
- mes-3 (Polycomb protein mes-3): WBPaper00005019
- cnd-1 (Neurogenic differentiation factor 1): WBPaper00004409; WBPaper00031983
- glp-1 (glp-1/Notch intracellular domain): WBPaper00001941
- sun-1 (Sun domain-containing protein 1): WBPaper00006526
- hcp-3 (Histone H3-like centromeric protein hcp-3): uncertain, WBPaper00005281
- egl-18 (Putative transcription factor egl-18): WBPaper00004833
- pes-1 (Forkhead box protein pes-1): WBPaper00001926
- sdz-33 (F-box associated domain-containing protein sdz-33): WBPaper00024645
- ref-1 (Regulator of fusion ref-1): WBPaper00027000
- plp-1 (Transcriptional activator plp-1): WBPaper00032400
- tbx-38 (T-box protein 38): WBPaper00013403
- unc-40 (Netrin receptor unc-40): WBPaper00002571
- elt-6 (Transcription factor elt-6): WBPaper00004833
- nhr-2 (Nuclear hormone receptor family member nhr-2): WBPaper00002779
- tbx-37 (T-box protein 37): WBPaper00013403
- mrg-1 (Mortality factor related protein 1): WBPaper00028985
- ceh-43 (Homeobox domain-containing protein;Homeobox protein ceh-43): WBPaper00004947
- sdz-36 (SKN-1 Dependent Zygotic transcript): WBPaper00024645
- ceh-13 (Homeobox protein ceh-13): WBPaper00002941; WBPaper00003508; WBPaper00005094
- sdz-4 (F-box domain-containing protein): WBPaper00024645
- scc-1 (Sister chromatid cohesion protein 1): WBPaper00005937
